Organism: Rattus norvegicus
Source: Gene Ontology annotations
Aspect: biological process
Evidence codes: IBA biological aspect of ancestor; IEA electronic annotation; ISO sequence orthology; ISS sequence or structural similarity

Genes annotated directly (9):
- Tsc2 (TSC complex subunit 2): involved in, IEA
- Prkaa2 (protein kinase AMP-activated catalytic subunit alpha 2): involved in, ISS; ISO
- Nat8b (N-acetyltransferase 8B): involved in, ISS
- Atp6v0a1 (ATPase H+ transporting V0 subunit a1): involved in, ISO
- Hdac6 (histone deacetylase 6): involved in, ISO
- Gba1 (glucosylceramidase beta 1): involved in, IEA
- Ulk1 (unc-51 like autophagy activating kinase 1): involved in, ISO
- Ubqln2 (ubiquilin 2): involved in, IBA; IEA; ISO
- Ubqln1 (ubiquilin 1): involved in, IBA

Genes annotated directly: involved in, IEA; ISO (7):
Atg14 Becn1 Fez1 Pik3r4 Pik3c3 Atp13a2 Psmd14

Further genes annotated to more specific terms (132):
Adcy10 Adrb2 Ambra1 Atg12 Atg2a Atg5 Atg7 Atm Atp5if1 Bag3 Bnip3 Bnip3l C9orf72 Calcoco2 Cdc37 Cdk5rap3 Cers1 Chek2 Clec16a Cln3 Csnk2a1 Cttn Dcn Ddrgk1 Dele1
Dnm1l Egfr Ehmt2 Eif2ak1 Elapor1 Epm2a Fbxl4 Fbxo7 Fbxw7 Fez2 Fkbp8 Fyco1 Gdf1 Gnai3 Gpsm1 Gsk3a Hif1a Hk2 Hmox1 Hspb8 Htra2 Htt Huwe1 Ikbkg Il4
Irgm Kat5 Kdr Lrrk2 Lrsam1 Lypla1 Map3k7 Mapk3 Moap1 Mtm1 Mtor Mul1 Nod1 Nod2 Npc1 Nupr1 Optn Parl Phf23 Pim2 Pink1 Pip4k2a Pip4k2b Pip4k2c Poldip2
Pptc7 Prkn Qsox1 Rab12 Rab3gap1 Rab3gap2 Ralb Ripk2 Rnf31 Rnf41 Rubcn Rufy4 Scfd1 Scoc Sec22b Sesn2 Sh3glb1 Sirt1 Slc25a4 Slc25a5 Smcr8 Snx18 Snx30 Snx4 Snx7
Sptlc1 Sptlc2 Srebf1 Sting1 Stub1 Tbc1d25 Tbk1 Tecpr1 Tigar Tlr2 Tmem39a Tom1 Tomm7 Tp53 Trim13 Trim32 Tsc1 Tspo Ube2a Ubqln4 Ufl1 Usp30 Usp33 Usp36 Vdac1
Vps13c Vps13d Wac Wdr24 Wdr45 Wipi1 Zdhhc19

GO term: regulation of macroautophagy
Any process that modulates the frequency, rate or extent of macroautophagy.
Identifier: GO:0016241
Synonyms: regulation of starvation-induced autophagy
Parent terms: is a regulation of autophagy
Regulates: regulates macroautophagy
Child terms with annotated genes: positive regulation of macroautophagy (97); negative regulation of macroautophagy (36); regulation of reticulophagy (4); regulation of autophagosome maturation (16); regulation of mitophagy (45); regulation of xenophagy (10); regulation of lipophagy (5); regulation of aggrephagy (8)
